Organism: Homo sapiens
Source: Harmonizome dataset DISEASES Text-mining Gene-Disease Association Evidence Scores
Set type: disease
Association: gene-disease associations from automated text-mining of biomedical literature
Measurement: association by text-mining

Genes (43):
- SMARCB1 (SWI/SNF related BAF chromatin remodeling complex subunit B1)
- SPAG11A (sperm associated antigen 11A)
- SPAG11B (sperm associated antigen 11B)
- TP53 (tumor protein p53)
- TTR (transthyretin)
- ATP2A3 (ATPase sarcoplasmic/endoplasmic reticulum Ca2+ transporting 3)
- PLS1 (plastin 1)
- GFAP (glial fibrillary acidic protein)
- FBLN1 (fibulin 1)
- HTR2C (5-hydroxytryptamine receptor 2C)
- STC1 (stanniocalcin 1)
- PTGER4 (prostaglandin E receptor 4)
- APP (amyloid beta precursor protein)
- NES (nestin)
- GPX3 (glutathione peroxidase 3)
- LUM (lumican)
- ATRX (ATRX chromatin remodeler)
- GLI2 (GLI family zinc finger 2)
- ENO2 (enolase 2)
- AQP1 (aquaporin 1 (Colton blood group))
- GADD45A (growth arrest and DNA damage inducible alpha)
- TWIST1 (twist family bHLH transcription factor 1)
- SLC5A7 (solute carrier family 5 member 7)
- PCNA (proliferating cell nuclear antigen)
- CD99 (CD99 molecule (Xg blood group))
- HCRT (hypocretin neuropeptide precursor)
- SYP (synaptophysin)
- PDGFRB (platelet derived growth factor receptor beta)
- KRT18 (keratin 18)
- PIDD1 (p53-induced death domain protein 1)
- EPOR (erythropoietin receptor)
- SAG (S-antigen visual arrestin)
- CA2 (carbonic anhydrase 2)
- ADM (adrenomedullin)
- NOTCH3 (notch receptor 3)
- NKX2-1 (NK2 homeobox 1)
- NOTCH4 (notch receptor 4)
- PDGFRA (platelet derived growth factor receptor alpha)
- KRT5 (keratin 5)
- KRT20 (keratin 20)
- KRT7 (keratin 7)
- EIF2AK3 (eukaryotic translation initiation factor 2 alpha kinase 3)
- DNMT3B (DNA methyltransferase 3 beta)

Gene set: choroid plexus cancer
A cerebral ventricle cancer that is located_in the plexus located_in the ventricles of the brain. (Human Disease Ontology, DOID_3540)
